# COPII-coated vesicle budding

Organism: Caenorhabditis elegans
Source: Gene Ontology annotations
Aspect: biological process
Evidence codes: IBA biological aspect of ancestor; IEA electronic annotation

The evagination of an endoplasmic reticulum membrane, resulting in formation of a COPII-coated vesicle.

Genes annotated directly (2):
- npp-20 (Protein SEC13 homolog): involved in, IBA
- sec-23 (Protein transport protein SEC23): involved in, IEA

Further genes annotated to more specific terms (5):
- sec-31 (WD_REPEATS_REGION domain-containing protein)
- sec-24.2 (uncharacterized protein)
- sec-24.1 (Protein transport protein Sec24C)
- tfg-1 (Protein tfg-1)
- Y71A12B.10 (PB1 domain-containing protein)

Identifier: GO:0090114
Parent terms: is a vesicle budding from membrane; part of endoplasmic reticulum to Golgi vesicle-mediated transport
Child terms with annotated genes: COPII vesicle coat assembly (2); COPII-coated vesicle cargo loading (4)
